Organism: Homo sapiens
Source: ChEA3 tissue library, circulatory
Content: genes co-expressed with the factor in samples of this tissue

Co-expressed genes (300):
TICAM1, CEP170B, GRINA, FBRS, ZYX, NCOR2, KCTD13, SUPT5H, ARL8A, SCAF1, NAPA, SHISA5, VPS37C, LRSAM1, ZC3H3, TBC1D10B, MIER2, AP3D1, RELA, AC005077.14, MAPK7, PPP6R1, STX1A, C17orf100, TTLL11,
BAHD1, TBKBP1, HGS, ANO7L1, RPTOR, RAB11FIP5, AOC2, RBCK1, ZNF316, STRN4, RHBDD3, FARSA, HPX, LASP1, ZNF628, SLC38A12, CSNK1D, GMEB2, ZNF777, ZFP41, TSSK5P, CCDC71, ATP13A1, DPP9, SGTA,
TMEM115, BCAN, AP5Z1, MGRN1, HPS1, ARHGAP23, PML, ZNF512B, PPP1R18, ASB6, PYY2, REXO4, SUPT6H, TOLLIP, MAP3K10, RIPOR1, PPAN-P2RY11, IRF2BP1, ZNF598, SIRT6, RAB5C, COG1, ATP6V0C, TRIP6, FOXO3B,
SHFL, RP11-330H6.5, RMDN3, RAPGEFL1, SIN3B, OSGIN1, ZNF653, PARS2, SLC35C1, TFE3, GDF15, PEAR1, ASMTL, TECTA, NLGN3, MED15, CLASRP, NDOR1, EEFSEC, CC2D1A, SRC, CACTIN, FRS3, EPHA2, PLOD3,
UNC93B1, NECTIN2, FAM53A, CDC42EP1, MBD1, PRCC, RNF31, BRPF3, FHL3, INTS5, PTPN23, WIZ, KCTD5, KLC2, TPRN, PISD, GTF2F1, TXNDC11, MAP1S, XAB2, ASCC2, INF2, SNAPC4, VPS9D1, ZNF696,
GAK, ATG2A, SLC9A1, ZNF425, KLF16, CACNG6, SCAMP4, ZNF768, CEL, CBARP, CLPTM1, DAGLA, CRTC2, SERPINE1, CAPN15, ZNF574, ZBTB7B, GTPBP1, PI4K2A, RAI1, PXN, SLC25A28, EVI5L, ARHGAP39, PPP1R12C,
RAVER1, SETD1A, ABCD1, NKIRAS2, RPAP1, P4HB, CAMTA2, CNOT3, SPHK2, SLC25A22, ZNF213, NHLH1, ESS2, SEC16A, PARP10, PDLIM4, C22orf23, SH3GL1, FKRP, HGFAC, KLHL29, TAB1, MTCH1, ZBTB45, TWNK,
LRCH4, CHERP, ZFAND3, EMC6, ZSWIM9, RUSF1, MAP7D1, C11orf68, PRKXP1, KRTAP5-2, CARM1, DNAJC30, EHD1, MED25, METTL25B, TECPR2, GSK3A, ZNF865, ANKRD24, RHOG, PLCH2, PEX14, MYDGF, ZER1, DCAF15,
MARK4, ARHGDIA, GET4, CDC37, LOXL2, UPF1, NR1D1, ZDHHC8, MED16, ZNF385A, PLEKHM2, NACC1, SMG6, SOX15, MEN1, ZNF205, R3HDM4, MICALL1, DHX58, TRIM26, SPPL2B, FHIP2B, ZNF837, HIRA, C19orf47,
SCAMP2, OGFR, UBE2J2, OVGP1, SQSTM1, SAP130, USP20, FOSL1, FBXO10, PRRC2A, PGAP6, DOLPP1, CLDN15, PCGF2, ZNF142, COASY, FAM171A1, TADA2B, GARIN1A, TRIM62, AC068134.10, RHBDF1, STX5, AC112497.1, SCNN1D,
ATP5MF-PTCD1, SLC5A11, GOLGA8H, CMTR1, MYPOP, RP4-740C4.5, C11orf91, ADPRS, WDR25, LRRC71, REXO1, PHC1P1, SLC9A5, KIFC3, SLC29A3, MYD88, CTC-281F24.5, DENND4B, GNA11, CCDC137, RUSC2, DUSP8P5, SNAPC2, SLX9, ORAI1,
SRP68, VPS37D, TRMT1, CCDC183, PRR12, PANX2, ZBTB42, GIPC1, INPP5E, AKAP17A, ZDHHC1, KMT2B, ZNHIT2, HDAC10, PNPLA2, NHLRC1, ERCC2, OLFM5P, SART1, NPHP4, GPN2, GORASP1, PHRF1, CFAP184, ZBTB49

Transcription factor: ZNF319 (zinc finger protein 319)
